BL3015 (DDX18)
Homo sapiens, Harmonizome dataset NURSA Protein Complexes

Set type: protein complex
Association: protein-protein complex associations by identification of protein in complex recovered using IP-MS
Measurement: protein complex by immuno-precipitation followed by mass spectrometry

Genes (24):
EEF1G, CLTCL1, RUVBL2, LRPPRC, CMAS, TUBA1C, EEF1A1, PFKFB4, RPS17, TBC1D9B, TOP2A, TUBB, DSG1, PPFIA2, HSPA5, ACTB, TUBB4B, IQGAP2, DDX5, LOC100287175, STAG2, HSPA8, GBE1, RPS3
